Organism: Homo sapiens
Source: Harmonizome dataset GO Biological Process Annotations
Set type: biological process
Association: gene-biological process associations from curated gene annotations
Measurement: association by literature curation

Genes (15):
- AZU1 (azurocidin 1)
- BCL3 (BCL3 transcription coactivator)
- CARD9 (caspase recruitment domain family member 9)
- CCR2 (C-C motif chemokine receptor 2)
- GHRL (ghrelin and obestatin prepropeptide)
- GHSR (growth hormone secretagogue receptor)
- HSPB1 (heat shock protein family B (small) member 1)
- IL10 (interleukin 10)
- LBP (lipopolysaccharide binding protein)
- LILRB1 (leukocyte immunoglobulin like receptor B1)
- THBS1 (thrombospondin 1)
- TLR1 (toll like receptor 1)
- TLR2 (toll like receptor 2)
- TLR4 (toll like receptor 4)
- TNFRSF8 (TNF receptor superfamily member 8)

Gene list: regulation of tumor necrosis factor biosynthetic process
Any process that modulates the frequency, rate or extent of the chemical reactions and pathways resulting in the formation of tumor necrosis factor, an inflammatory cytokine produced by macrophages/monocytes during acute inflammation and which is responsible for a diverse range of signaling events within cells, leading to necrosis or apoptosis. (Gene Ontology, GO_0042534)
Link: http://amigo.geneontology.org/amigo/term/GO:0042534
